Organism: Homo sapiens
Source: Enrichr library PFOCR Pathways 2023
Set type: genes read from a pathway figure of a published paper
Resource: https://pfocr.wikipathways.org/

Genes (15):
CD44 CXCR4 EGFR EPHA2 JUN LATS1 LATS2 LIN28B MTOR MYC RHEB SRC TAFAZZIN TSC1 TSC2

Gene set: PMC7038792 F1
Study: PMC7038792
